Organism: Homo sapiens
Source: Gene Ontology annotations
Aspect: cellular component
Evidence codes: IBA biological aspect of ancestor; IDA direct assay; IEA electronic annotation

Genes annotated directly (4):
- IGF1: part of, IDA PMID:9497324
- IGFALS: part of, IDA PMID:9497324; IBA
- IGFBP3: part of, IDA PMID:9497324; IEA
- IGFBP5: part of, IDA PMID:9497324; IEA

GO term: insulin-like growth factor ternary complex
A complex of three proteins, which in animals is approximately 150kDa and consists of the insulin-like growth factor (IGF), the insulin-like growth factor binding protein-3 (IGFBP-3), or -5 (IGFBP-5) and an acid-labile subunit (ALS). The complex plays a role in growth and development.
Identifier: GO:0042567
Synonyms: IGF ternary complex
Parent terms: is a insulin-like growth factor binding protein complex
